Set: PMC9561106-DataSheet3.XLSX-GO Biological Processes Up-Genes
Species: Homo sapiens
Database: Enrichr library Rummagene signatures
Study: PMC9561106
Set type: gene sets mined from supplementary tables of open-access papers
Resource: https://rummagene.com/

Labelled up (32):
ABCA9, ADRA2B, ANKRD53, APBA2, APOBR, ASB12, CDKN1C, CMPK2, CRHBP, CYP2E1, DHRS9, FCER1G, INHBB, KISS1, KRT5, LMO2, LRMDA, LUC7L2, SELP, SIX2, SLC30A2, SOX30, SYNDIG1, TMEM100, TNFRSF10A,
TNFRSF10B, TNFRSF10C, TNFRSF10D, TSSK3, TTC23L, WNT10A, ZG16
